Disease: autosomal dominant osteopetrosis 2
Species: Drosophila melanogaster
Database: Alliance of Genome Resources disease annotations
Description: An osteopetrosis characterized by autosomal dominant inheritance of sclerosis predominantly involving the spine, the pelvis, and the skull base, bone fragility and dental abscesses that has material basis in mutation in the CLCN7 gene on chromosome 16p13.
Identifier: DOID:0110938
Synonyms: Albers-Schonberg osteopetrosis; autosomal dominant osteopetrosis type 2; autosomal dominant osteopetrosis, type II; OPTA2
Parent terms: is a autosomal dominant disease; is a spinal disease; is a osteopetrosis
Evidence codes: IEA electronic annotation

Associated genes (1):
- ClC-b (Chloride channel-b): implicated via orthology, IEA based on CLCN7 (Hsa), Clcn7 (Mmu)
